Gene set: secretory granule
Species: Homo sapiens
Database: Harmonizome dataset LOCATE Curated Protein Localization Annotations
Description: A small subcellular vesicle, surrounded by a membrane, that is formed from the Golgi apparatus and contains a highly concentrated protein destined for secretion. Secretory granules move towards the periphery of the cell and upon stimulation, their membranes fuse with the cell membrane, and their protein load is exteriorized. Processing of the contained protein may take place in secretory granules. (Gene Ontology, GO_0030141)
Link: http://locate.imb.uq.edu.au/searchpages/HumanGO:0030141.shtml
Set type: cellular component
Association: protein-cellular component associations from low-throughput or high-throughput protein localization assays
Measurement: association by data aggregation

Genes (55):
- CMA1 (chymase 1)
- TPSB2 (tryptase beta 2)
- CNTN1 (contactin 1)
- GCK (glucokinase)
- LCN2 (lipocalin 2)
- TRAF7 (TNF receptor associated factor 7)
- SCAMP2 (secretory carrier membrane protein 2)
- STXBP2 (syntaxin binding protein 2)
- CAMP (cathelicidin antimicrobial peptide)
- TPSG1 (tryptase gamma 1)
- ITGAM (integrin subunit alpha M)
- GAL (galanin and GMAP prepropeptide)
- PTPRN (protein tyrosine phosphatase receptor type N)
- TPSD1 (tryptase delta 1)
- NTF3 (neurotrophin 3)
- RNASE4 (ribonuclease A family member 4)
- PCSK5 (proprotein convertase subtilisin/kexin type 5)
- PRTN3 (proteinase 3)
- RAB26 (RAB26, member RAS oncogene family)
- GNLY (granulysin)
- SCG5 (secretogranin V)
- VWF (von Willebrand factor)
- SCGB1A1 (secretoglobin family 1A member 1)
- RPH3AL (rabphilin 3A like (without C2 domains))
- GZMK (granzyme K)
- CPE (carboxypeptidase E)
- SCRG1 (stimulator of chondrogenesis 1)
- ELANE (elastase, neutrophil expressed)
- CD207 (CD207 molecule)
- SCG3 (secretogranin III)
- GP2 (glycoprotein 2)
- SLC30A5 (solute carrier family 30 member 5)
- SYT2 (synaptotagmin 2)
- GZMM (granzyme M)
- SNAP23 (synaptosome associated protein 23)
- CCR3 (C-C motif chemokine receptor 3)
- ARSB (arylsulfatase B)
- CPA3 (carboxypeptidase A3)
- ICA1 (islet cell autoantigen 1)
- BDNF (brain derived neurotrophic factor)
- PAM (peptidylglycine alpha-amidating monooxygenase)
- HSPD1 (heat shock protein family D (Hsp60) member 1)
- DEFA4 (defensin alpha 4)
- CGB3 (chorionic gonadotropin subunit beta 3)
- RAB37 (RAB37, member RAS oncogene family)
- CLC (Charcot-Leyden crystal galectin)
- DEFA5 (defensin alpha 5)
- RAB3D (RAB3D, member RAS oncogene family)
- SCAMP1 (secretory carrier membrane protein 1)
- IAPP (islet amyloid polypeptide)
- PPBP (pro-platelet basic protein)
- GKN1 (gastrokine 1)
- DEFA6 (defensin alpha 6)
- GHRL (ghrelin and obestatin prepropeptide)
- GNAL (G protein subunit alpha L)
